Gene list: ACHN
Species: Homo sapiens
Database: Harmonizome dataset CCLE Cell Line Gene Expression Profiles
Set type: cell line
Association: gene-cell line associations by differential expression of gene across cell lines
Measurement: gene expression by microarray

High expression (217):
ADAMTS3, KRT222, EFHB, KCNIP1, QRFPR, TRIM55, PADI3, HOGA1, CRY1, RARRES2, FABP3, WASHC4, UXS1, SPATA18, KL, GFRA1, PCDH20, LAPTM4A, ABCC9, RASAL2, CYRIA, TRUB1, TPK1, RAD21L1, OGFRL1,
MT1M, HHAT, STAT1, ARL6IP1, RAPGEF3, KCNJ8, HKDC1, COLEC10, LATS2, CHCHD3, DERA, SLC48A1, SLC17A3, DAW1, SLC17A1, STAT4, IKBIP, ANO2, DCDC2, CCDC102A, KICS2, SLC4A4, LINC02901, SCIN, KIRREL3,
ALS2, GTF2IRD1, CRISPLD2, EDN2, ADAP2, MICU1, ANO6, TM7SF3, GLRX3, TTLL6, METTL8, VPS26A, MDGA2, VEZT, CFLAR-AS1, HCFC1R1, GALNT14, POGLUT2, CLDN16, LOC730102, DDX18, GARIN2, GRM5, RILPL1, ISCU,
TRPC7, LLPH, SLC35F4, TM4SF18, TIGAR, GLRB, CHST9, ATXN2, TTTY5, GFAP, HOXD-AS2, FASTKD2, JMJD8, NPNT, ADORA1, LRRC61, RHEB, RHNO1, BTG4, CGNL1, ANKRD2, ORC4, KCP, BIVM, ZPLD1,
PHKB, RGS22, FETUB, MATN3, PLCB4, TCHP, GLYATL1, RPGRIP1L, ATXN1L, ACTR3C, SPNS2, CIMIP2C, ATP6V0C, PTPRD, ZC3HC1, DLGAP1, PRDX3, HSPA12A, SLC2A2, NPY5R, ZNF474, SEMA3E, NDFIP2, ENTPD7, TULP3,
MPC2, PPP1R9A, WNT2B, ANKRD29, NLGN1, CARD10, IFT56, CREB5, SMARCAL1, CNTN6, TSR3, DCPH1, SLC38A7, PDE11A, RAB29, TELO2, GAS2L3, MATN2, ATRNL1, DCAF12L1, SLC41A2, BICC1, NDUFA12, NRK, RRAD,
GLIS2, TNFAIP1, SLC24A2, VPS25, SRGAP1, LINC00525, BLOC1S2, TM4SF4, MPZL1, ITGB6, BDNF-AS, HSD3B7, ZDHHC16, MAP3K21, NOC3L, BCKDK, SLC25A3, DNAH5, THUMPD1, CNEP1R1, KATNB1, BABAM2, DCP1B, WDR35, EPHB1,
MOXD1, SKAP2, NXPH2, ARL6IP6, AKR1B1, TLCD4, NOPCHAP1, CMTM3, MLKL, TNFRSF12A, MALT1, DEPDC4, PRDM4, UBE3B, RABGEF1, LRRN4, RPE, CAVIN2, TNFRSF19, DENR, CRYZ, PAX2, ZFHX4, VPS35, GPIHBP1,
BCO1, LMBR1, SLC25A16, HMGCLL1, GRIA4, SYCE1L, STRAP, ACMSD, NPC1, TRADD, GCG, HNF1B, XPC, SQOR, SMTNL2, PAWR, AIF1L

Low expression (186):
CPNE1, ZNF34, PRDM2, GID8, DRD1, SEMG2, C4orf33, HTR2A, GNL1, PCGF3, GMEB1, ZNF383, SSBP3, RBM4B, SENP5, NKAIN2, GPRIN3, MPC1, ZNF41, ZFTRAF1, H2BC3, RERGL, FAM184B, FYTTD1, ZIC5,
PEDS1, KHDC1L, ZNF468, LOC100507516, CTNNBIP1, SS18L1, RLF, PHOX2A, KDM2A, NIN, SMG7, ZNF473, L1TD1, FCAR, BRD2, ZNF414, ART3, MLC1, POLM, ORM2, XXYLT1, FBXO45, AGO2, TAF1, NALCN,
LOC100505609, GRK6, ZBTB48, MYT1L, ZNF649, PCNX3, TTC28-AS1, ACOT8, ST7-OT4, HECW1-IT1, ITCH, PSPN, MTG2, GK, PPP1R10, ZNF266, DACH2, MAGEB18, COPG1, COX8A, TRAV13-1, SCAND1, WDR70, THPO, HMGB3P1,
NWD2, FHIP1B, DNAJB7, UBOX5, ZXDC, ZNF707, MSTN, SAMD4B, RPN1, ZFY, ZFP14, PARVG, CCKAR, LPO, SLC10A4, LSM14B, DBP, RPGRIP1, DANCR, ZNF710, PPFIA1, NCBP2, LYSMD4, FAM110A, SYVN1,
PAGE5, EIF4A2, KLHL9, NCOA3, CACNG1, KIZ, ATP4A, DNAH17, ATF6B, LOC100288123, DDX17, KCNIP2, ZBTB43, PRDM10, SCFD2, TOGARAM2, SLC25A42, PPP2R3B, SULT1E1, TMEM59, ZNF37A, SHLD1, TRIM52, TMEM80, FOCAD,
SERTAD3, ZNF426, TXNDC16, ZNF805, AAR2, MECP2, PHF7, ZNF569, IGLV3-25, CABS1, FES, AIP, C11orf71, FANCE, SIAH3, SAYSD1, BRK1, MYADM, MTA2, FMR1NB, KDM1A, TRIM61, PPIB, PARP15, HLCS,
TBCC, LINC00261, SYNGR4, BBOX1, ZNF445, LOC284798, CKMT2, NDUFC2, ATP7A, TEX36, SYNPO2L, GPC2, PPP4R2, MYH7B, TMC1, CIMIP6, ITPK1-AS1, RSF1, TPM4, PCDHB13, AGAP11, LOC100289361, MSL2, WIF1, USP20,
MEP1A, CRABP1, GPCPD1, MIR7-3HG, SLC1A3, CHIC2, APBA3, GABRQ, PKNOX1, BCL2L10, PITPNC1
